Curated Gene Ontology annotations of one organism
Evidence codes: EXP inferred from experiment

7-beta-hydroxysteroid dehydrogenase (NADP+) activity (molecular function, GO:0047022)
- COLAER_02088 (7beta-hydroxysteroid dehydrogenase): enables, EXP PMID:27006087; enables, EXP PMID:6954878; enables, EXP PMID:21181147

Organism: Collinsella aerofaciens ATCC 25986
